lipid homeostasis
Caenorhabditis elegans, Gene Ontology annotations

Any process involved in the maintenance of an internal steady state of lipid within an organism or cell.

Identifier: GO:0055088
Parent terms: is a chemical homeostasis
Child terms with annotated genes: phospholipid homeostasis (5); sterol homeostasis (6)
Aspect: biological process
Evidence codes: IBA biological aspect of ancestor; IMP mutant phenotype; ISS sequence or structural similarity

Genes annotated directly (6):
- lipl-5 (Lipase lipl-5): involved in, IMP PMID:31676440
- ceh-60 (Homeobox protein ceh-60): acts upstream of or within, IMP PMID:30956009; IMP PMID:31675356
- unc-62 (Homeobox protein unc-62): acts upstream of or within, IMP PMID:30956009; IMP PMID:31675356
- dyf-11 (TRAF3-interacting protein 1): involved in, IMP PMID:18369462
- fitm-2 (Acyl-coenzyme A diphosphatase FITM2): involved in, ISS; IBA
- cebp-1 (CCAAT/enhancer-binding protein homolog 1): involved in, IMP PMID:31851340

Genes annotated directly: involved in, IBA (7):
- B0524.2 (PNPLA domain-containing protein)
- atgl-1 (PNPLA domain-containing protein;Patatin-like phospholipase domain-containing protein atgl-1)
- lid-1 (AB hydrolase-1 domain-containing protein;Abhydrolase domain-containing protein lid-1)
- D1054.1 (PNPLA domain-containing protein)
- D2023.6 (ABC1 atypical kinase-like domain-containing protein)
- abhd-5.1 (Abhydrolase domain-containing protein abhd-5.1)
- abhd-5.2 (Abhydrolase domain-containing protein abhd-5.2)

Further genes annotated to more specific terms (11):
- unc-55 (Nuclear hormone receptor unc-55)
- ncr-1 (NPC intracellular cholesterol transporter 1 homolog 1)
- nhr-8 (Nuclear hormone receptor family member nhr-8)
- mboa-1 (O-acyltransferase)
- K12H6.6 (TLC domain-containing protein)
- ncr-2 (NPC intracellular cholesterol transporter 1 homolog 2)
- abch-1 (ABC transporter domain-containing protein)
- M02B1.3 (TLC domain-containing protein)
- Y48G8AL.13 (TLC domain-containing protein)
- F41H10.5 (TLC domain-containing protein)
- fld-1 (TLC domain-containing protein fld-1)
